male germ cell nucleus (GO:0001673)
Mus musculus, miEAA, GO Annotations indirect mature

microRNAs (112):
- mmu-let-7a-5p
- mmu-miR-10a-5p
- mmu-miR-10b-5p
- mmu-miR-1187
- mmu-miR-1192
- mmu-miR-124-3p
- mmu-miR-124-5p
- mmu-miR-1264-3p
- mmu-miR-129-5p
- mmu-miR-130a-3p
- mmu-miR-134-5p
- mmu-miR-136-5p
- mmu-miR-139-5p
- mmu-miR-150-5p
- mmu-miR-155-5p
- mmu-miR-15a-5p
- mmu-miR-17-5p
- mmu-miR-181a-5p
- mmu-miR-181b-5p
- mmu-miR-181c-5p
- mmu-miR-181d-5p
- mmu-miR-1902
- mmu-miR-1933-5p
- mmu-miR-196a-5p
- mmu-miR-19a-3p
- mmu-miR-19b-3p
- mmu-miR-200b-3p
- mmu-miR-200c-3p
- mmu-miR-20a-5p
- mmu-miR-212-5p
- mmu-miR-223-3p
- mmu-miR-23a-3p
- mmu-miR-23b-3p
- mmu-miR-24-3p
- mmu-miR-26a-5p
- mmu-miR-290a-5p
- mmu-miR-292a-5p
- mmu-miR-297a-5p
- mmu-miR-298-5p
- mmu-miR-301b-3p
- mmu-miR-3059-5p
- mmu-miR-3064-5p
- mmu-miR-3073a-3p
- mmu-miR-3073a-5p
- mmu-miR-3082-5p
- mmu-miR-3085-3p
- mmu-miR-3093-5p
- mmu-miR-30e-5p
- mmu-miR-3102-3p
- mmu-miR-3110-5p
- mmu-miR-323-3p
- mmu-miR-324-3p
- mmu-miR-329-3p
- mmu-miR-33-5p
- mmu-miR-335-5p
- mmu-miR-338-3p
- mmu-miR-338-5p
- mmu-miR-339-5p
- mmu-miR-340-5p
- mmu-miR-3471
- mmu-miR-34a-5p
- mmu-miR-362-3p
- mmu-miR-376a-3p
- mmu-miR-377-3p
- mmu-miR-378a-3p
- mmu-miR-381-3p
- mmu-miR-425-5p
- mmu-miR-451a
- mmu-miR-466a-5p
- mmu-miR-466d-5p
- mmu-miR-466e-5p
- mmu-miR-466f-3p
- mmu-miR-466i-3p
- mmu-miR-466i-5p
- mmu-miR-466k
- mmu-miR-466l-5p
- mmu-miR-466m-3p
- mmu-miR-466o-3p
- mmu-miR-466p-5p
- mmu-miR-466q
- mmu-miR-467f
- mmu-miR-470-5p
- mmu-miR-495-3p
- mmu-miR-499-5p
- mmu-miR-5098
- mmu-miR-5101
- mmu-miR-5113
- mmu-miR-5125
- mmu-miR-5127
- mmu-miR-5135
- mmu-miR-539-3p
- mmu-miR-541-5p
- mmu-miR-543-3p
- mmu-miR-546
- mmu-miR-669c-3p
- mmu-miR-669f-3p
- mmu-miR-679-5p
- mmu-miR-686
- mmu-miR-690
- mmu-miR-691
- mmu-miR-706
- mmu-miR-709
- mmu-miR-743a-3p
- mmu-miR-743b-3p
- mmu-miR-758-3p
- mmu-miR-759
- mmu-miR-763
- mmu-miR-7b-5p
- mmu-miR-881-3p
- mmu-miR-883a-3p
- mmu-miR-883b-3p
- mmu-miR-92a-3p
